Organism: Homo sapiens
Source: Enrichr library Virus-Host PPI P-HIPSTer 2020
Set type: human proteins that interact, or are predicted to interact, with a virus or viral protein
Resource: http://phipster.org/

Genes (179):
ADAMTSL1, ADGRA3, ADRB2, ALPK2, ALPK3, ARHGEF4, ATM, AXL, B2M, BAG3, BARD1, BRCA1, BTN3A2, BTNL10P, BTNL9, CADM2, CADM3, CADM4, CD1C, CD200R1, CD200R1L, CD300A, CD300C, CD8A, CDK2,
CEACAM16, CEACAM21, CEACAM4, CLMP, CRTAM, CSNK2A1, CTLA4, CTNNB1, DCC, DIAPH1, DSCAM, ECT2, EGFR, ELAVL1, ESAM, ESR1, EVL, EZR, FASLG, FCRLA, FGFR1, FGFR4, FGFRL1, FLNA, FN1,
GPA33, GRAPL, GRB2, GSK3B, HEPACAM, HLA-A, HLA-B, HLA-C, HLA-DMA, HLA-DRA, HLA-G, HLA-H, HMCN1, HMCN2, ICOS, IGDCC3, IGFBP7, IGLON5, IGSF11, IGSF21, IGSF5, IL18BP, IL1RAPL1, IL1RAPL2, IL40,
ITGA4, JAM2, JAM3, KALRN, KAZALD1, KIR3DL1, KIR3DS1, LIG4, LILRB1, LILRB2, LILRB5, LRFN4, LRRC24, LSAMP, MFAP3L, MPZ, MPZL2, MPZL3, MSN, MUSK, MXRA5, MXRA8, MYBPC1, MYBPC2, MYBPC3,
MYBPHL, MYLK, MYOM1, MYOM3, MYOT, MYPN, NBN, NCR2, NPM1, NPTN, NRG2, NTRK1, OBSCN, OBSL1, OPCML, PALLD, PAPLN, PARP1, PARP4, PAXIP1, PDGFRL, PFAS, PILRB, PKD1, PLXNA3,
PSG11, PSG2, PSMD4, PTPRF, PXDN, PXDNL, RAD23B, RAET1E, RAET1G, RFC1, ROBO2, ROBO3, ROR2, SCN2B, SCN4B, SEMA3D, SEMA7A, SIGLEC6, SIGLECL1, SIRPB2, SMAD3, SPEG, SRC, SRPK2, STAT1,
STAT3, SUMO2, TAPBPL, TMEM81, TMIGD1, TP53, TRA, TRB, TRBC2, TREML4, TRGC1, TRGC2, TRGV3, TRIB3, TTN, UBC, UBD, ULBP1, ULBP2, ULBP3, UNC5A, UNC5C, VARS1, VCAM1, VSIG10,
VSIG2, VSIG8, VSTM2B, XRCC1

Set: Human adenovirus D10 CR1-beta protein (gene: E3)
